Set: BL129 (MSH6)
Species: Homo sapiens
Database: Harmonizome dataset NURSA Protein Complexes
Set type: protein complex
Association: protein-protein complex associations by identification of protein in complex recovered using IP-MS
Measurement: protein complex by immuno-precipitation followed by mass spectrometry

Genes (351):
CCAR1, RANBP2, XRCC6, HSPA1B, ATAD5, TRIP11, BYSL, SCAF8, SHC1, RBM28, HDLBP, MOB1A, LAS1L, YEATS2, HDAC1, TICRR, SSRP1, PARP1, BCL7C, PRPF8, FIP1L1, POLR3D, DIAPH1, HNRNPUL1, TOP1,
HDAC2, RIF1, DHX30, RRN3, DDX56, RBM25, ELF2, MELK, POLR1C, CELF1, PIAS4, UBE2Z, DDX19A, EEF1A1, TUBAL3, HEATR1, EEF1A2, MSH2, HSPA6, NUP107, WAPL, GTF2I, RBM17, LDAH, PRPF6,
KPNA6, KIFC1, MCRS1, RRM2, ERCC5, C12orf60, RPS6KB2, CRBN, RBM15, GTF3C3, CCNB1, RPS8, XAB2, TCOF1, PUM1, OXSR1, CLASP1, LMNA, SMC4, HSPA8, OVGP1, CCT8, MAD2L1, PKP3, CUL2,
RUVBL2, DCPS, RPS27A, CCT3, RPS4X, DAB2, NONO, GCN1, HNRNPC, CDK9, DSG1, ETS2, HSP90AB1, EIF4A2, POLD2, TUBA1C, ACTC1, DDX52, DDX39A, VPS72, CNOT1, RUVBL1, CD55, NUSAP1, SINHCAF,
SRRM2, IQGAP1, KIF14, PUF60, ZNF148, NSUN5, PCNA, XPO1, ELOA, PRPF31, ARHGEF2, DNM2, HDGF, ANLN, NELFB, GTF2IRD1, NUMA1, FKBP15, DSP, RACGAP1, TLN1, HNRNPU, KPNA1, RPA1, GNL3L,
CCT5, SMC2, KHDRBS1, SLTM, TUBB6, KIF23, DDX17, KIF2C, GATAD2A, RANGAP1, PIAS2, CCAR2, HRNR, HSPA1L, FUBP1, POLR1F, TRIM28, TUBA3E, INTS1, AP1G2, MAP2K2, EIF4A3, PRPF19, SMARCC2, ACTR5,
COIL, EFTUD2, AHSA1, CCT2, GRB10, DDX46, NDRG1, MTREX, MSH6, DDX3Y, NUCLEOLIN, ZGPAT, MYBBP1A, SMC3, CSE1L, SEPTIN6, TRAPPC5, HSP90AA1, POLDIP3, KHSRP, YY1, ISY1, SMCHD1, SEPTIN7, CLASP2,
API5, MAGED2, TOP2B, KIF15, TUBB4B, MKI67, CPSF3, DKC1, TANC1, HNRNPK, CHERP, SMARCE1, SET, CHTF18, HLTF, VIM, ERCC6L, NELFCD, TARDBP, CNOT11, MAD1L1, TNRC6B, SHCBP1, TOP2A, SCAF4,
ECT2, RPRD2, CSNK2A2, TUBA1B, MBNL1, MATR3, POLR1B, NUDC, ELF1, NUP160, CCT7, POLR2E, POLR1A, NCAPH, PLIN3, SEPTIN9, RFC4, U2SURP, CDC42EP4, ZC3HC1, RAVER1, DHX15, PBRM1, WRNIP1, FNBP4,
PHF8, TUBB, FANCI, POLD1, ATXN10, BLM, RTF1, IPO5, HNRNPL, RAD50, MTA2, PDIA6, HNRNPH2, RFC5, WIZ, PCBP2, KPNA2, SMARCA4, ATF7, U2AF2, ARID2, GATAD2B, RFC1, CD2BP2, SYMPK,
SNRNP200, ACTB, HSP90B1, CBX8, DDX5, ACTL6A, PDCD10, DDX42, DIP2C, NPM1, DDX50, KDM5C, DPF2, PRPF40A, CPSF1, INTS3, FEN1, TOX3, PTBP1, RFC3, SF3B3, TOX4, SEPTIN10, GTF3C2, TRIP13,
TBL3, CHD6, TPR, PHGDH, RBM39, NFRKB, E2F7, HNRNPM, POLR1E, KAT8, COPA, CHD8, YWHAG, HCFC1, NOLC1, RBBP7, STAT3, TFIP11, GTSE1, DNM1L, KLF5, PCBP1, CPSF7, RXRB, NCAPD3,
SMC1A, DDB1, GSDME, HNRNPLL, SCAF11, RFX5, EIF4A1, RBBP4, NACC1, DIAPH3, EIF3A, CRTC2, CRTC3, ARFGAP2, SEPTIN8, HELLS, AHNAK, MTBP, NUP153, HSPA5, NACA, POLR3A, NIFK, DCD, HNRNPF,
GTF3C4, PRDX6, NAT10, QKI, FBXO7, DDX21, CTNND1, ETNK2, PNN, RFC2, CKAP5, RXRA, CCT6A, PARD3, EIF3F, TAF7, KIF22, SEPTIN2, NR2F6, PLEKHG4B, AKAP8L, SMARCC1, BAZ1A, PDS5A, DEPDC7,
CCT4
